Organism: Xenopus tropicalis
Source: Gene Ontology annotations
Aspect: molecular function
Evidence codes: IBA biological aspect of ancestor; IEA electronic annotation

Genes annotated directly (3):
- nsd1 (nuclear receptor binding SET domain protein 1): enables, IEA; IBA
- setd2 (SET domain containing 2): enables, IEA; IBA
- nsd2 (nuclear receptor binding SET domain protein 2): enables, IEA; IBA

Genes annotated directly: enables, IBA (4):
nsd3, smyd2, setd3, setd4

Further genes annotated to more specific terms (3):
- LOC116406437 (SET and MYND domain-containing protein 5-like)
- smyd3 (SET and MYND domain containing 3)
- smyd5 (SMYD family member 5)

GO term: histone H3K36 methyltransferase activity
Catalysis of the reaction: S-adenosyl-L-methionine + histone H3 L-lysine (position 36) = S-adenosyl-L-homocysteine + histone H3 N6-methyl-L-lysine (position 36). This reaction is the addition of a methyl group to the lysine residue at position 36 of the histone H3 protein.
Identifier: GO:0046975
Synonyms: histone H3K36 methylase activity; histone lysine N-methyltransferase activity (H3-K36 specific); histone methylase activity (H3-K36 specific); histone methyltransferase activity (H3-K36 specific); histone-H3K36 methyltransferase activity
Parent terms: is a protein-lysine N-methyltransferase activity; is a histone H3 methyltransferase activity
Child terms with annotated genes: histone H3K36 dimethyltransferase activity (3); histone H3K36 trimethyltransferase activity (3)
